Organism: Danio rerio
Source: Alliance of Genome Resources curated wild-type expression
Aspect: zebrafish anatomy

Genes expressed here (11):
- pax1b (paired box 1b): (Larval:Day 4, RNA in situ) PMID:32061871; (Larval:Protruding-mouth, RNA in situ) PMID:32061871
- ptgdsb.1 (prostaglandin D2 synthase b, tandem duplicate 1): (Adult, mass spec) PMID:24608635; (Larval:Days 21-29, mass spec) PMID:24608635
- nid2a (nidogen 2a (osteonidogen)): (Larval:Days 14-20, mass spec) PMID:24608635
- myoc (myocilin): (Adult, mass spec) PMID:24608635
- ogna (osteoglycin, paralog a): (Larval:Days 21-29, mass spec) PMID:24608635; (Adult, mass spec) PMID:24608635
- lamb2l (laminin, beta 2-like): (Larval:Days 14-20, mass spec) PMID:24608635
- col4a5 (collagen type IV alpha 5 chain): (Larval:Days 21-29, mass spec) PMID:24608635; (Larval:Days 14-20, mass spec) PMID:24608635
- calua (calumenin a): (Larval:Days 21-29, mass spec) PMID:24608635; (Adult, mass spec) PMID:24608635
- pax1a (paired box 1a): (Larval:Day 4, RNA in situ) PMID:32061871; (Larval:Protruding-mouth, RNA in situ) PMID:32061871
- col5a3b (collagen, type V, alpha 3b): (Larval:Days 14-20, mass spec) PMID:24608635; (Larval:Days 21-29, mass spec) PMID:24608635
- mfap2 (microfibril associated protein 2): (Larval:Days 21-29, mass spec) PMID:24608635

Further genes annotated to more specific terms (125):
spock3, ctsk, col10a1a, sox6, sbno2b, casr, ugt8, tll1, bmp16, mir200a, ndst3, ihhb, wnt9b, gja1b, piezo2a, sp5l, ins, vkorc1, sb:cb166, cd81b, postna, twist2, dvl1b, sod3b, piezo1,
bmp4, col27a1b, ctnnb2, sost, smad1, spp1, dre-mir-221, ercc2, col1a1a, pdzrn3b, mef2cb, clec3bb, bmp2b, ptk2ab, slc30a7, mir200b, smoc2, tbxta, clu, fgf4, msmo1, nog3, evx1, optn, mir214a,
bnc2, yy1a, col27a1a, cpe, tbx2b, crip2, apoeb, bglap, dlx5a, asb15b, comp, mmp15b, axin2, apbb2b, rpz, bmp6, igfbp2a, axin1, sema3d, trib3, mir34a, dvl1a, fosl2, chrd, prss12,
cyp26b1, mir223, fosb, cdkn1ca, runx2b, klf2a, mettl14, dvl2, bmp2a, tfpia, lepr, clec3ba, igf2a, grhprb, shha, pxna, mef2ca, sp7, omd, matn4, ccn2a, alpl, scxa, matn3a, sall1a,
ccn2b, mgp, fstl1b, znf687b, mir144, uba6, adamts9, lft1, col2a1b, ihha, nkx3-2, insb, cd36, cmn, shhb, admp, sox9a, col2a1a, pla2g12b, mecp2, eef1a1l1, edar, znf687a, col5a3a, vkorc1l1

Structure: postcranial axial skeleton
The post-cranial structural components forming the long axis of the vertebrate body; in Danio, consisting of the notochord, vertebrae, ribs, supraneurals, intermuscular bones, and unpaired median fins.
Identifier: ZFA:0000317
Synonyms: axial skeleton
Parent terms: is a anatomical entity; is a skeletal system
Child terms with annotated genes: intermuscular bone (17); axial fin skeleton (73); postcranial axial cartilage (4); vertebral column (52)
